Organism: Homo sapiens
Source: Probes & Drugs

Targets (7):
- F2 (coagulation factor II, thrombin): biochemical pActivity 5.03
- HA: biochemical pActivity 8.03
- HPN (hepsin): biochemical pActivity 8.41
- REP: biochemical pActivity 8.55
- ST14 (ST14 transmembrane serine protease matriptase): inhibitor; biochemical pActivity 8.59
- TMPRSS2 (transmembrane serine protease 2): inhibitor; biochemical pActivity 8.72; cellular pActivity 9.17
- TMPRSS6 (transmembrane serine protease 6): biochemical pActivity 8.58

Compound: N-0385
